folic acid-containing compound metabolic process
Homo sapiens, Harmonizome dataset GO Biological Process Annotations 2025

The chemical reactions and pathways involving a folic acid-containing compound, i.e. any of a group of heterocyclic compounds based on the pteroic acid skeleton conjugated with one or more L-glutamic acid or L-glutamate units. (Gene Ontology, GO_0006760)

Link: http://amigo.geneontology.org/amigo/term/GO:0006760
Set type: biological process
Association: gene-biological process associations from curated gene annotations
Measurement: association by literature curation

Genes (16):
MTRR, SHMT1, FTCD, SHMT2, SLC25A32, SLC46A1, GGH, ST20-MTHFS, DHFR, MTHFD2, FPGS, DHFR2, SLC19A1, MTHFD2L, MTR, MTHFD1L
